Dihydropteridine reductase deficiency
Homo sapiens, Orphanet rare diseases and associated genes

A rare form of hyperphenylalaninemia due to tetrahydropterin (BH4) recycling deficiency, leading to central dopamine and serotonin deficiency, clinically characterized by infantile-onset neurological disease of variable severity ranging from mild forms with minor neurological development to severe forms with hypotonia, developmental delay, complex movement disorder dominated by dystonia or dystonia parkinsonism. Some patients may present refractory neurological symptoms like a degree of developmental delay, epilepsy and brain abnormalities.

Identifier: ORPHA:226
Parent terms: is a Hyperphenylalaninemia due to tetrahydrobiopterin deficiency

Associated genes (1):
- QDPR (quinoid dihydropteridine reductase): disease-causing germline mutation(s), PMID:9744478
